Disease: progressive supranuclear palsy
Species: Mus musculus
Database: Alliance of Genome Resources disease annotations
Description: A movement disease that is characterized by serious and progressive problems with control of gait and balance, along with complex eye movement and thinking problems. It involves gradual deterioration and death of specific volumes of the brain.
Identifier: DOID:678
Synonyms: Familial Progressive Supranuclear Palsy; Progressive Supranuclear Ophthalmoplegia; progressive supranuclear palsies; PSP; Richardson's Syndrome; Richardson Syndrome
Parent terms: is a movement disease; is a ophthalmoplegia; is a basal ganglia disease; is a tauopathy
Evidence codes: IEA electronic annotation

Associated genes (8):
- Mapt (microtubule-associated protein tau): implicated via orthology, IEA based on MAPT (Hsa)
- Nat1 (N-acetyl transferase 1): implicated via orthology, IEA based on NAT2 (Hsa)
- Sod1 (superoxide dismutase 1, soluble): marker via orthology, IEA based on SOD1 (Hsa)
- Nat2 (N-acetyltransferase 2 (arylamine N-acetyltransferase)): implicated via orthology, IEA based on NAT2 (Hsa)
- Tardbp (TAR DNA binding protein): marker via orthology, IEA based on TARDBP (Hsa)
- Ogg1 (8-oxoguanine DNA-glycosylase 1): marker via orthology, IEA based on OGG1 (Hsa)
- Map2k6 (mitogen-activated protein kinase kinase 6): implicated via orthology, IEA based on MAP2K6 (Hsa)
- Nat3 (N-acetyltransferase 3): implicated via orthology, IEA based on NAT2 (Hsa)
